GO term: SCF ubiquitin ligase complex binding
Species: Mus musculus
Database: Gene Ontology annotations
Description: Binding to a SCF ubiquitin ligase complex.
Identifier: GO:1905761
Synonyms: CDL1 complex binding; CRL1 complex binding; Cul1-RING ubiquitin ligase complex binding; cullin-RING ligase 1 binding; SCF complex binding; Skp1/Cul1/F-box protein complex binding
Parent terms: is a protein-containing complex binding
Aspect: molecular function
Evidence codes: ISO sequence orthology

Genes annotated directly (1):
- Myc (Myc proto-oncogene, bHLH transcription factor): enables, ISO
